cytoplasmic microtubule bundle
Schizosaccharomyces pombe, Gene Ontology annotations

Any microtubule bundle that is part of a cytoplasm.

Identifier: GO:1905720
Synonyms: microtubule bundle of cytoplasm; microtubule fascicle of cytoplasm
Parent terms: is a microtubule bundle; part of cytoplasm
Aspect: cellular component
Evidence codes: IDA direct assay

Genes annotated directly (1):
- alp7 (kinetochore-associated protein Alp7): is active in, IDA (existence overlaps mitotic interphase) PMID:19879140
